Set: NUCLEAR PORE OUTER RING
Species: Homo sapiens
Database: Enrichr library COMPARTMENTS Curated 2025
Set type: proteins located in a subcellular compartment
Resource: https://compartments.jensenlab.org/Search

Genes (9):
NUP37 NUP85 NUP160 SEC13 NUP43 NUP98 NUP107 SEH1L NUP133
